Gene set: PMC8814143-41419 2022 4530 MOESM11 ESM.xlsx-dn Colorectal CSCs Vs Bulk cell-Unnamed 1
Species: Homo sapiens
Database: Enrichr library Rummagene signatures
Study: PMC8814143
Set type: gene sets mined from supplementary tables of open-access papers
Resource: https://rummagene.com/

Labelled down (890):
CTAGE8, CPNE3, HSP90AB1, SH3RF2, MEX3A, GSTO2, LGI3, PPP1R1A, NDFIP1, TRMT6, HNRNPA1, ABCA3, DCTN5, KLB, HDAC9, GNAL, SEPTIN7, RPL15, TREML2, RUFY1, KDM2B, ANKRD9, DNMT1, RASIP1, POU2F2,
SCN11A, ZRSR2, ATP2A2, CTTNBP2NL, UCK2, SNX30, LGALS9C, ABRA, NRSN1, IFI27, YTHDC1, ITGB6, GSG1L, SLC6A18, HDAC6, SLC25A33, ZNF266, NEMP2, PXMP2, SNRNP70, KCNQ3, BNIP5, ABTB1, RPL17, ABCC3,
CAV2, TRIM16, AKAP9, SERPINH1, CD33, UTP3, ANKRD11, USP9X, CLSTN2, NEIL1, ZDHHC17, KPNB1, SLC39A13, AP3D1, WDR12, ARHGAP17, PUF60, DPP9, MECOM, ADAP1, CA11, ENO1, MTSS2, ANXA5, PPIL6,
DENR, SFSWAP, PSMD11, EZH1, DAZAP1, RNF166, HM13, NEK11, ITSN2, MBD5, GNPDA2, NLRP2, CCDC74A, ARMCX2, SLC5A6, APOBEC3G, H4C15, SP140L, RPL22L1, SMARCAL1, SEC61A2, PTPRE, LYN, TXNDC12, PHKB,
CLTC, CLSTN3, CT55, SLITRK2, TTYH3, PRKCSH, ANO10, SAG, DAB2, CFTR, ZNF880, LAMA3, SLC22A8, ECHS1, ARFGEF1, SULT1C2, SH2D1B, OR8B8, FMNL3, PRSS55, HNRNPA1L3, COX20, FBXL17, DLX1, ADGB,
HAUS2, REEP6, MYO1C, FMNL2, RAB20, NT5C2, RPS19, LMLN, GFRA2, HDLBP, MGAT2, PRDM15, TLE1, SFT2D2, PCDHB8, SLC9A9, RANBP10, EME2, NCAN, F5, OR1D5, FAM227B, STT3A, ONECUT2, ZC3HAV1L,
RPL22, FAXC, SNX13, CASS4, EEF1A1P5, KIF20A, PTPN11, OAZ1, DPYSL3, ERCC2, ZXDC, COX5B, YKT6, TTYH1, VAMP8, VRK3, CDK19, DNMT3B, JUN, SYNJ2BP, MSH3, PRG2, HS6ST1, TPO, DRG2,
PMPCA, SMG7, SMG1, ZNF7, SAT1, EFTUD2, PHYKPL, SLC35B1, USP31, CNOT3, UNC13B, RANBP3, KRTAP19-3, HIPK1, RPL7A, FYB1, HELZ, CSMD2, TECPR2, IFI27L2, SPG11, SDR9C7, YIPF6, EIF3E, EGLN2,
H4C1, AKAP13, ARHGEF2, KCNA1, NUP155, CLEC14A, SELENOH, CAPN13, BEGAIN, VIPR1, MTRFR, GOLGB1, WRAP73, CCDC74B, TTC22, FAM120C, HSD17B12, TRIM11, AP1G2, SCAMP5, HSPA8, SECTM1, H4C14, NTPCR, CTAGE1,
DDX60, CRY1, UNC5D, USP16, SPPL3, USP54, KCNJ6, PRKAR1A, ZC3H11A, MELK, PPFIA2, EEF1D, STMN3, CMTM4, PCDHB13, ZBTB6, EMP2, CFAP300, PGD, AP1G1, KIAA0930, PKP4, LHX3, HOXB8, NTAN1,
LCA5L, MAPK4, TBL1Y, VIM, TNR, DNHD1, RABL3, RPL13A, RBM5, USF3, TNNT2, MAL, GPM6B, CRTAP, PCDH9, CRISPLD2, IQSEC3, SAA2, TKT, NR1H3, PRX, UTP11, WASL, CLIP2, RAB44,
TVP23C, EXOSC7, OR1D4, HACD1, KRT35, ANKRD65, CD44, FOXD4L6, SLC25A18, OTULINL, PNPLA8, CIBAR1, DHODH, PCGF5, ESM1, P4HA3, IFI27L1, RHBDD3, CARD10, CST9L, WDFY1, DLG5, OTOP1, MATN2, SPTBN2,
UBR2, MLH3, ZRSR2P1, CKM, NSD1, EIF5AL1, OR10G9, ZSCAN25, PON3, RNF207, ALDOA, EIF5A, CFAP251, HERC2, TTC33, DCAF12L2, SATB1, AKAP8L, EHHADH, KRTAP19-6, H4C11, PREPL, WWOX, OR10S1, HOXC6,
LIMD2, ARPC5, EIF3B, JAM3, SRARP, VKORC1L1, TTC39B, FGD2, CALML4, LARP4, PPM1M, MPST, CNOT1, CPSF2, PKHD1, NUP98, IGF2R, GPRC5A, MFSD6L, ABCC5, GRK4, CDC73, ZHX2, SEC14L2, ITPRID1,
GIT2, SCN4A, ADRB1, ATG14, ASPH, TPM1, ASIC3, SNX15, PRPSAP2, PLA2G4B, CRYGS, MRNIP, TTN, FOXD4L4, PLCL2, FSTL3, SEM1, CBX2, FLNA, TMEM167A, E2F4, STK25, ATP2C2, KLHL36, TRAK1,
DPYSL5, DCAF12L1, SMNDC1, RPL6, SIAH3, ZFP90, SLC4A1AP, ZNF561, SGIP1, OR1D2, CACNA1F, PHC1, SWT1, LIMK1, DCAF5, PEG3, TNFRSF25, PRRC2C, UROS, SUMF2, CLCN5, PUS1, DCTN3, EML1, H4C4,
ERC1, CYP4F12, ZMYND8, NPEPPS, ANAPC5, BLOC1S1, CPNE2, CFL1, RAB7A, BIN3, KCND2, DYNLT5, TVP23C-CDRT4, DHX15, LDLRAD4, H4C6, KIF26B, OR1J4, FBL, SCLY, ICE2, DOK4, OR1J2, FOXF2, SAXO2,
ZNF827, LHCGR, PRPSAP1, MZT2A, LGALS9B, TMCC2, APOBEC3B, FOXP4, ITIH1, YBX1, SLIT3, CYP11A1, HLA-DOB, PITPNM3, CTAGE15, MAN2A2, PRAP1, EPHB4, ALDH7A1, P4HB, MAPK6, TEAD4, DHCR7, JAKMIP2, CCAR2,
HUWE1, ACTN4, PACS1, HTATSF1, NCOA2, SGK1, IRX3, SLC6A6, HNRNPA1L2, APOBEC3H, TRIM58, CNNM3, MBNL1, CD276, B4GALNT4, PSMD13, IQGAP1, MTO1, GMPR, PLAUR, H4C2, GCLM, FLRT1, HNRNPH1, ARHGAP44,
PPP1R37, OR10G8, TCTN2, DYNC1H1, SLC25A42, MAP3K10, ANKLE1, MYH9, SAA1, EME1, CD81, RPIA, H4C9, H6PD, TIMM21, CCR4, ESRRB, ALDOC, AKT1, NAPA, DHCR24, MRPS7, PPP1CA, PRCD, ABCA1,
FBXW7, LRIT1, ARHGAP20, ZBTB14, NAV1, NMT1, TRAF1, CNTN4, RPL38, STAT1, GATB, EIF3M, DNAJB1, ZNF318, PAPPA, SART3, SACK1H, NARS1, M6PR, B3GALT4, ZNF496, CAPG, RAB1A, ASAH1, BTBD9,
ABAT, DIPK1C, GPN2, CCT6A, FOXD4, PFKP, KRTAP13-4, CHEK1, TMEM222, AP4B1, CDK15, VWCE, CD247, PRPF4, CPZ, H4C3, SEC31A, POLR2E, CST9LP1, KCNF1, SVIP, UTRN, PGK1, CTTN, CDC42EP2,
PF4, PRSS53, RNFT2, ADORA1, BIRC6, MSL1, GPAT4, MRFAP1, BAAT, OR52L1, DDB1, PLEKHG4, SPRED2, JMJD7-PLA2G4B, PPEF1, ZNF263, ATG13, LRRC55, NLK, HSP90AA1, ALYREF, FRG2B, TVP23B, ROBO1, SPAG5,
RXFP3, ARPC4, PHC2, GASK1A, KRTAP19-1, TMEM51, ARHGAP11A, RPL3, AADACL4, MIA2, DRC8, SPICE1, TF, LYAR, SNAP23, MLIP, BACH1, CTAGE4, TMEM127, SCRN2, B3GNT9, NOTCH4, TNFRSF21, CORO1C, CENPC,
CST9, KPNA6, RBFOX3, PTPRG, SLCO4C1, DIP2C, TNS3, GTF3C5, VPS16, APOBEC3D, F11R, GARS1, CTAGE9, PABPC3, CTAGE6, MYLK3, RNASEH1, NFKB2, SLC8A1, MAPK7, BEST1, KRTAP13-2, AHNAK2, CRELD1, PPP1R3D,
RNF213, UTY, LGALSL, TSLIG3C, EEF2, WARS1, TAF8, FER, IQCE, PRPH, KARS1, MACO1, CCM2, TEPSIN, MAN2C1, PCBP3, NMNAT1, PDCD6, SPTAN1, FXN, ZBED4, INTS9, MYOD1, CYSLTR2, TRMT44,
CREBBP, HSP90AA4P, RPS15A, TEX2, HNRNPD, FOXD4L1, ALDH3A1, S100A2, BMPER, NFRKB, APOBEC3F, GNA12, MED22, TRIP10, CCL21, ZNF777, ZNF579, TBL1X, TRIM16L, LYRM9, OR2C1, PRELID3A, NFE2L1, FGL1, RPL8,
OR8D1, NPFFR1, IDH1, KIAA1210, ZC3H11B, ACSS3, GSDME, SLMAP, SRSF9, FAM222B, HYOU1, OR5L1, ZBTB47, MTF1, HSP90AB3P, CCDC136, CLRN1, H4C16, ZNF446, PCDHB15, POLR2G, MAPKAPK3, VIRMA, FRG2, GADL1,
SHC2, ITGA3, SSH2, ATP13A2, HEY2, FAM50A, MDN1, WDR6, SIGLEC6, UQCC1, OR52L2P, ELOVL6, KIF3A, PINLYP, FOXD4L3, NACAD, CD8B, TERT, SHISAL2B, TBC1D2B, FTL, UBALD2, GPC2, DCAF11, H4C8,
KNDC1, INTS14, FKBP9, ALKBH6, UBTD1, FOXD4L5, MRPL22, MARS1, AARSD1, NTAQ1, H4C5, TOMT, CABP7, CADM1, SKAP1, VAPA, TMEM161A, H1-2, MAPKBP1, LRRC10B, PRDX4, MARK2, FZR1, NFS1, OGFOD1,
DTX4, PRUNE1, ELAC2, FAM216B, P2RX1, MRFAP1L1, PABPC1, ITPRID2, LGALS9, ZNF667, NPLOC4, NDUFS1, NECTIN1, SLC46A1, WDR82, ABCB6, ARL6IP6, CNPY3, CASP6, ELAVL1, OR6X1, SYNGR1, CAVIN2, ATP13A1, PTPRR,
GLP2R, MTUS2, GPR45, FRMD4B, GNAI1, CD74, SYNM, CYBA, MZT2B, PRKACA, ANP32B, ADAMTS10, KRABD3, ANKRD34B, NLRP12, KRTAP16-1, CPQ, VANGL1, CHP2, BARHL1, NLRP7, MBD2, SORBS3, BAZ1B, IL17RB,
WWP1, KCNK12, SYNGR2, PTGES3L-AARSD1, PRR14, ST14, TLCD2, ABCF3, BMP3, DGKE, PF4V1, MFAP2, BMP5, SP140, CAGE1, ECI1, WFDC3, BPIFA3, STARD3NL, CCL22, ATAD3C, LCMT2, GJA3, ZNF562, PLEKHF2,
ZNF169, ST3GAL1, GRAMD1C, RASSF3, MS4A15, CD8B2, HDAC10, SLC39A1, SNX20, EMP1, LRTOMT, NEUROD4, TSTD2, BAG3, OR10G4, LLGL1, DZANK1, ZMAT4, HMOX2, STAT2, H4C13, HHIPL1, ATP5MC2, ZFP42, ARL10,
SV2A, VWF, ABRACL, AAK1, FRG2C, ATAD3B, H4C12, ATAD3A, NHEJ1, ZC3H12D, USP35, NOS1, CYP4F2, TESK2, CALR, GPATCH8, COL4A3, OR8I2, LDHB, SH3TC2, SCN1A, ZNF317, STK32C, NOL9, GJC1,
BORCS5, OR5L2, TRPM7, EEF1A1, CYP4F11, ARSI, PHIP, TCHHL1, NAIP, KRTAP19-5, POLE, HNRNPU, MTX3, FIGN, UBE3C
